# septin ring

Organism: Candida dubliniensis CD36
Source: Gene Ontology annotations
Aspect: cellular component
Evidence codes: IEA electronic annotation

A tight ring-shaped structure that forms in the division plane at the site of cytokinesis; composed of members of the conserved family of filament-forming proteins called septins as well as septin-associated proteins. This type of septin structure is observed at the bud neck of budding fungal cells, at the site of cell division in animal cells, at the junction between the mother cell and a pseudohyphal projection, and also within hyphae of filamentous fungi at sites where a septum will form.

Genes annotated directly (1):
- CDC12 (septin): located in, IEA

Further genes annotated to more specific terms (2):
- CDC10 (septin)
- CDC3 (septin)

Identifier: GO:0005940
Parent terms: is a septin cytoskeleton; part of cytoskeleton; part of cell cortex
Child terms with annotated genes: prospore septin ring (1); mating projection septin ring (1); medial cortex septin ring (3)
